combined oxidative phosphorylation deficiency 48
Xenopus laevis, Alliance of Genome Resources disease annotations

A combined oxidative phosphorylation deficiency that has material basis in homozygous or compound heterozygous mutation in the NSUN3 gene on chromosome 3q11.2.

Identifier: DOID:0112112
Synonyms: COXPD48; NSUN3-RELATED CONDITION
Parent terms: is a autosomal recessive disease; is a combined oxidative phosphorylation deficiency
Evidence codes: IEA electronic annotation

Associated genes (1):
- nsun3.L (NOP2/Sun RNA methyltransferase family member 3 L homeolog): implicated via orthology, IEA based on NSUN3 (Hsa)
